Organism: Homo sapiens
Source: Harmonizome dataset NURSA Protein Complexes
Set type: protein complex
Association: protein-protein complex associations by identification of protein in complex recovered using IP-MS
Measurement: protein complex by immuno-precipitation followed by mass spectrometry

Genes (100):
- EEF1A2 (eukaryotic translation elongation factor 1 alpha 2)
- NUMA1 (nuclear mitotic apparatus protein 1)
- NBPF3 (NBPF member 3)
- HIRA (histone cell cycle regulator)
- RPLP0 (ribosomal protein lateral stalk subunit P0)
- P2RX2 (purinergic receptor P2X 2)
- HNRNPC (heterogeneous nuclear ribonucleoprotein C)
- NUCLEOLIN (nucleolin multifunctional protein)
- DDX3Y (DEAD-box helicase 3 Y-linked)
- TUBB6 (tubulin beta 6 class V)
- PCBP1 (poly(rC) binding protein 1)
- HSPA5 (heat shock protein family A (Hsp70) member 5)
- MTREX (Mtr4 exosome RNA helicase)
- CCT3 (chaperonin containing TCP1 subunit 3)
- DSP (desmoplakin)
- TUBB4B (tubulin beta 4B class IVb)
- TIMM13 (translocase of inner mitochondrial membrane 13)
- XRCC5 (X-ray repair cross complementing 5)
- HSP90AB1 (heat shock protein 90 alpha family class B member 1)
- HSP90AA1 (heat shock protein 90 alpha family class A member 1)
- HSPA6 (heat shock protein family A (Hsp70) member 6)
- HSPA1L (heat shock protein family A (Hsp70) member 1 like)
- HNRNPCL1 (heterogeneous nuclear ribonucleoprotein C like 1)
- RFC5 (replication factor C subunit 5)
- ARHGEF28 (Rho guanine nucleotide exchange factor 28)
- DEK (DEK proto-oncogene)
- RPL7 (ribosomal protein L7)
- ZC3H18 (zinc finger CCCH-type containing 18)
- HNRNPU (heterogeneous nuclear ribonucleoprotein U)
- EIF4A1 (eukaryotic translation initiation factor 4A1)
- BHLHE40 (basic helix-loop-helix family member e40)
- DDX39A (DExD-box helicase 39A)
- NPM1 (nucleophosmin 1)
- UBQLN1 (ubiquilin 1)
- BANF1 (barrier to autointegration nuclear assembly factor 1)
- ERCC4 (ERCC excision repair 4, endonuclease catalytic subunit)
- NFYA (nuclear transcription factor Y subunit alpha)
- LMNA (lamin A/C)
- TUBA1C (tubulin alpha 1c)
- HSPB1 (heat shock protein family B (small) member 1)
- CORO1B (coronin 1B)
- SHKBP1 (SH3KBP1 binding protein 1)
- ZMYM1 (zinc finger MYM-type containing 1)
- HNRNPK (heterogeneous nuclear ribonucleoprotein K)
- TOP2A (DNA topoisomerase II alpha)
- HSPA1A (heat shock protein family A (Hsp70) member 1A)
- HSPA2 (heat shock protein family A (Hsp70) member 2)
- CYP17A1 (cytochrome P450 family 17 subfamily A member 1)
- PADI4 (peptidyl arginine deiminase 4)
- GIT1 (GIT ArfGAP 1)
- CALML5 (calmodulin like 5)
- CSTA (cystatin A)
- H2AC7 (H2A clustered histone 7)
- SEPTIN8 (septin 8)
- XRCC6 (X-ray repair cross complementing 6)
- ALX1 (ALX homeobox 1)
- TAF13 (TATA-box binding protein associated factor 13)
- UBA52 (ubiquitin A-52 residue ribosomal protein fusion product 1)
- DNM1L (dynamin 1L)
- BEND3 (BEN domain containing 3)
- PTPN12 (protein tyrosine phosphatase non-receptor type 12)
- FAM135A (family with sequence similarity 135 member A)
- SLX4 (SLX4 structure-specific endonuclease subunit)
- TUBB (tubulin beta class I)
- MAEL (maelstrom spermatogenic transposon silencer)
- KCTD3 (potassium channel tetramerization domain containing 3)
- PHGDH (phosphoglycerate dehydrogenase)
- RPS4X (ribosomal protein S4 X-linked)
- GCN1 (GCN1 activator of EIF2AK4)
- DDX5 (DEAD-box helicase 5)
- EEF1A1 (eukaryotic translation elongation factor 1 alpha 1)
- YBX1 (Y-box binding protein 1)
- ATCAY (ATCAY kinesin light chain interacting caytaxin)
- EMSY (EMSY transcriptional repressor, BRCA2 interacting)
- TUBA4A (tubulin alpha 4a)
- TUBB2A (tubulin beta 2A class IIa)
- GTF2I (general transcription factor IIi)
- H2BC10 (H2B clustered histone 10)
- FLNA (filamin A)
- ZNF518A (zinc finger protein 518A)
- RUVBL2 (RuvB like AAA ATPase 2)
- MATR3 (matrin 3)
- RBBP4 (RB binding protein 4, chromatin remodeling factor)
- TUBA3E (tubulin alpha 3e)
- UBC (ubiquitin C)
- BARD1 (BRCA1 associated RING domain 1)
- CDCA5 (cell division cycle associated 5)
- RBM25 (RNA binding motif protein 25)
- HSPA8 (heat shock protein family A (Hsp70) member 8)
- C4A (complement C4A (Chido/Rodgers blood group))
- HSPA1B (heat shock protein family A (Hsp70) member 1B)
- BRCA1 (BRCA1 DNA repair associated)
- ARHGEF7 (Rho guanine nucleotide exchange factor 7)
- EEF1G (eukaryotic translation elongation factor 1 gamma)
- ZBTB21 (zinc finger and BTB domain containing 21)
- RPS3 (ribosomal protein S3)
- CORO1C (coronin 1C)
- PRKDC (protein kinase, DNA-activated, catalytic subunit)
- EPPK1 (epiplakin 1)
- RUVBL1 (RuvB like AAA ATPase 1)

Set: BL5344 (PTPN12)
